TRIM39 (Homo sapiens): relations recorded in curated interaction databases

TRIM39 interacts with ABL1 (IntAct) [PMID 17474147]; APP (BioGRID) [PMID 21832049]; CACTIN (BioGRID) [PMID 26363554]; CBX1 (BioGRID) [PMID 23077635]; CBX3 (BioGRID) [PMID 23077635]; CBX5 (BioGRID) [PMID 23077635]; CCNC (IntAct/BioGRID) [PMID 25416956, 31515488]; CDKN1A (BioGRID) [PMID 23213251]; CRK (IntAct) [PMID 17474147]; DCLK3 (IntAct) [PMID 29534157]; DCUN1D1 (IntAct/BioGRID/HPRD) [PMID 16189514, 25416956, 27107012, 32296183]; DCX (HPRD) [PMID 19094064]; DIP2A (IntAct/BioGRID) [PMID 25416956]; EIF4A2 (IntAct/BioGRID) [PMID 25416956, 31515488]; EPHB6 (IntAct/BioGRID) [PMID 25416956, 32296183]; FYN (IntAct) [PMID 17474147]; GAMT (IntAct/BioGRID) [PMID 32296183]; GDI2 (BioGRID) [PMID 33846303]; GRB2 (IntAct) [PMID 17474147]; HINFP (IntAct/BioGRID) [PMID 21516116]; KDM1A (IntAct/BioGRID) [PMID 21516116, 23455924, 25416956]; KDM5C (BioGRID) [PMID 33961781]; KIF14 (BioGRID) [PMID 31586073]; LMNA (BioGRID) [PMID 24623722]; LNX1 (IntAct/BioGRID) [PMID 25416956, 32296183].
TRIM39 interacts with LXN (IntAct/BioGRID) [PMID 25416956]; MED18 (IntAct/BioGRID) [PMID 21516116, 25416956, 32296183]; MNAT1 (IntAct/BioGRID) [PMID 22493164]; MOAP1 (BioGRID) [PMID 19100260]; MON1A (BioGRID) [PMID 33846303]; MTURN (IntAct/BioGRID) [PMID 32296183]; NCK1 (IntAct) [PMID 17474147]; OTUB2 (BioGRID) [PMID 23105109]; OTUD6A (BioGRID) [PMID 23105109]; PDLIM5 (IntAct/BioGRID/HPRD) [PMID 16189514]; PLCD4 (IntAct/BioGRID/HPRD) [PMID 16189514, 31515488]; POLI (IntAct/BioGRID) [PMID 21516116, 25416956]; PRPF3 (IntAct/BioGRID) [PMID 21516116, 25416956, 25910212, 32296183]; PSMA6 (IntAct/BioGRID) [PMID 25416956, 32296183]; PSMB1 (IntAct/BioGRID) [PMID 32296183]; PSMD9 (IntAct/BioGRID) [PMID 21516116, 25416956]; RAB7A (BioGRID) [PMID 33846303]; RAD23A (IntAct/BioGRID) [PMID 32296183]; RECK (BioGRID) [PMID 25416956]; RNF11 (IntAct) [PMID 32814053]; RNF166 (IntAct/BioGRID) [PMID 22493164]; SMCO3 (IntAct/BioGRID) [PMID 25416956]; TP53 (BioGRID) [PMID 23213260]; TRIM17 (IntAct/BioGRID/HPRD) [PMID 16189514, 22493164, 25416956, 29892012, 31515488]; TRIM21 (IntAct/BioGRID) [PMID 22493164, 25416956, 32296183].
TRIM39 interacts with TRIM8 (IntAct/BioGRID) [PMID 22493164]; TTC32 (IntAct/BioGRID) [PMID 25416956]; UBAC1 (IntAct/BioGRID) [PMID 25416956]; UBC (IntAct/BioGRID) [PMID 22493164, 27107014]; UBE2D1 (IntAct/BioGRID/HPRD) [PMID 16189514, 19549727, 21516116, 22493164, 22529100, 25416956 and 1 more]; UBE2D2 (IntAct/BioGRID) [PMID 19549727, 22493164, 32296183]; UBE2D3 (IntAct/BioGRID/HPRD) [PMID 16189514, 19549727, 25416956, 31515488, 32296183]; UBE2D4 (IntAct/BioGRID/HPRD) [PMID 16189514, 19549727, 25416956, 32296183]; UBE2E1 (IntAct/BioGRID) [PMID 19549727, 22493164]; UBE2E2 (IntAct/BioGRID) [PMID 19549727, 21516116, 25416956, 31515488, 32296183]; UBE2E3 (IntAct/BioGRID) [PMID 19549727, 25416956, 31515488, 32296183]; UBE2K (IntAct/BioGRID) [PMID 19549727, 25416956, 32296183, 32814053]; UBE2L3 (IntAct/BioGRID) [PMID 19549727]; UBE2N (BioGRID) [PMID 22493164]; UBE2V1 (IntAct/BioGRID) [PMID 19549727]; UBE2W (IntAct/BioGRID) [PMID 19549727]; UBL5 (IntAct/BioGRID) [PMID 32296183]; UBTD1 (IntAct/BioGRID) [PMID 16189514, 25416956, 32296183]; UBTD2 (IntAct/BioGRID) [PMID 25416956, 29892012]; UBXN1 (IntAct/BioGRID) [PMID 25416956]; UBXN6 (IntAct/BioGRID) [PMID 25416956, 29892012, 31515488, 32296183]; UBXN7 (IntAct/BioGRID) [PMID 32296183]; USP2 (BioGRID) [PMID 23105109]; USP39 (BioGRID) [PMID 23105109]; USP5 (BioGRID) [PMID 23105109].
TRIM39 interacts with WDFY3 (IntAct/BioGRID) [PMID 21516116, 25416956]; ZIM2 (IntAct/BioGRID) [PMID 28514442, 33961781]; ZKSCAN4 (IntAct/BioGRID) [PMID 25416956]; ZNF112 (BioGRID) [PMID 33961781]; ZNF17 (BioGRID) [PMID 33961781]; ZNF19 (IntAct/BioGRID) [PMID 26186194, 28514442, 33961781]; ZNF214 (IntAct/BioGRID) [PMID 28514442]; ZNF223 (IntAct/BioGRID) [PMID 28514442, 33961781]; ZNF248 (BioGRID) [PMID 33961781]; ZNF26 (IntAct/BioGRID) [PMID 25416956, 31515488]; ZNF264 (IntAct/BioGRID) [PMID 28514442, 33961781]; ZNF311 (IntAct/BioGRID) [PMID 28514442, 33961781]; ZNF324B (IntAct/BioGRID) [PMID 28514442, 33961781]; ZNF331 (IntAct/BioGRID) [PMID 28514442, 33961781]; ZNF333 (BioGRID) [PMID 33961781]; ZNF354C (IntAct/BioGRID) [PMID 28514442, 33961781]; ZNF383 (BioGRID) [PMID 33961781]; ZNF416 (IntAct/BioGRID) [PMID 28514442, 33961781]; ZNF419 (IntAct/BioGRID) [PMID 26186194, 28514442, 33961781]; ZNF460 (BioGRID) [PMID 33961781]; ZNF484 (BioGRID) [PMID 33961781]; ZNF490 (IntAct/BioGRID) [PMID 28514442, 33961781]; ZNF543 (BioGRID) [PMID 33961781]; ZNF556 (IntAct/BioGRID) [PMID 28514442, 33961781]; ZNF562 (IntAct/BioGRID) [PMID 26186194, 28514442, 33961781].
TRIM39 interacts with ZNF620 (BioGRID) [PMID 33961781]; ZNF621 (IntAct/BioGRID) [PMID 26186194, 28514442, 33961781]; ZNF658 (BioGRID) [PMID 33961781]; ZNF669 (IntAct/BioGRID) [PMID 28514442, 33961781]; ZNF689 (BioGRID) [PMID 33961781]; ZNF707 (IntAct/BioGRID) [PMID 26186194, 28514442, 33961781]; ZNF718 (BioGRID) [PMID 33961781]; ZNF726 (BioGRID) [PMID 33961781]; ZNF764 (IntAct/BioGRID) [PMID 28514442, 33961781]; ZNF773 (BioGRID) [PMID 33961781]; ZNF776 (BioGRID) [PMID 33961781]; ZNF8 (BioGRID) [PMID 33961781]; ZNF81 (BioGRID) [PMID 33961781]; ZNF816 (IntAct/BioGRID) [PMID 28514442].